Organism: Homo sapiens
Source: Enrichr library PFOCR Pathways 2023
Set type: genes read from a pathway figure of a published paper
Resource: https://pfocr.wikipathways.org/

Genes (13):
ATM, BCR, BLNK, LAT, LBP, LTA, LTB, LYN, NLK, SYK, TRAF2, TRAF6, XIAP

Gene set: PMC7721156 F3
Study: PMC7721156
